Compounds and their targets, Probes & Drugs
Organism: Homo sapiens

ML130 Analog: RORC (biochemical pActivity 4.68); AMPC (biochemical pActivity 4.3)
PD233461: RORC (biochemical pActivity 4.68); AMPC (biochemical pActivity 5.6)
FANGCHINOLINE: RORC (biochemical pActivity 4.68); GAA (biochemical pActivity 4.9)
WAY-642481: RORC (biochemical pActivity 4.68); KMT2A (biochemical pActivity 4.7); MEN1 (biochemical pActivity 4.7)
o-Toluic acid: RORC (biochemical pActivity 4.68); LEF (biochemical pActivity 4.5)
PD242421: RORC (biochemical pActivity 4.68); MAPT (biochemical pActivity 4.8); ALDH1A1 (biochemical pActivity 6.35)
ML098 Analog: RORC (biochemical pActivity 4.68); NS1 (biochemical pActivity 5.1)
PYRROLNITRIN: RORC (biochemical pActivity 4.7)
ML098 Analog: RORC (biochemical pActivity 4.7)
WAY-334098: RORC (biochemical pActivity 4.7)
WAY-346176: RORC (biochemical pActivity 4.7)
PD225896: RORC (biochemical pActivity 4.7)
PD226235: RORC (biochemical pActivity 4.7)
PD232073: RORC (biochemical pActivity 4.7)
PD232436: RORC (biochemical pActivity 4.7)
N-(3-nitrophenyl)benzamide: RORC (biochemical pActivity 4.7)
PD231226: RORC (biochemical pActivity 4.7); AMPC (biochemical pActivity 4.1); PYK (biochemical pActivity 4.75)
Puromycin: RORC (biochemical pActivity 4.7); ANPEP (biochemical pActivity 4.39); NPEPPS (inhibitor; biochemical pActivity 5.61)
TRIAZOPHOS: RORC (biochemical pActivity 4.7); FFP (biochemical pActivity 4.2)
WAY-345090: RORC (biochemical pActivity 4.7); FTL (biochemical pActivity 4.5); HTT (biochemical pActivity 5.4)
AVOCADYNE: RORC (biochemical pActivity 4.7); FTL (biochemical pActivity 4.6); CYP3A4 (biochemical pActivity 4.4)
OMDM-1: RORC (biochemical pActivity 4.7); GPR119 (agonist; biochemical pActivity 6.2)
WAY-341701: RORC (biochemical pActivity 4.7); KDM4E (biochemical pActivity 4.5); ALDH1A1 (biochemical pActivity 4.8)
PD233841: RORC (biochemical pActivity 4.7); KMT2A (biochemical pActivity 4.25); FTL (biochemical pActivity 4.6)
PD227183: RORC (biochemical pActivity 4.7); LMNA (biochemical pActivity 4.9); IMPA1 (biochemical pActivity 6.15)
PD227545: RORC (biochemical pActivity 4.7); NR2F2 (cellular pActivity 5.14)
ML098 Analog: RORC (biochemical pActivity 4.7); POLB (biochemical pActivity 5.3)
PD226249: RORC (biochemical pActivity 4.7); TP53 (biochemical pActivity 5.45)
WAY-355299: RORC (biochemical pActivity 4.72)
PD232866: RORC (biochemical pActivity 4.72); LMNA (biochemical pActivity 4.45)
WAY 170523: RORC (biochemical pActivity 4.72); MMP13 (inhibitor; biochemical pActivity 7.77)
PD242809: RORC (biochemical pActivity 4.72); PKM (biochemical pActivity 4.8)
L-161,982: RORC (biochemical pActivity 4.75)
DAPT: RORC (biochemical pActivity 4.75)
NSC319424: RORC (biochemical pActivity 4.75)
WAY-231059: RORC (biochemical pActivity 4.75)
WAY-344122: RORC (biochemical pActivity 4.75)
WAY-620700: RORC (biochemical pActivity 4.75)
Crotoniazide: RORC (biochemical pActivity 4.75)
PD226332: RORC (biochemical pActivity 4.75)
